Ichthyosis Bullosa Of Siemens
Homo sapiens, Harmonizome dataset DisGeNET Gene-Disease Associations

Link: https://www.disgenet.org/browser/0/1/0/C0432306
Set type: disease
Association: gene-disease associations curated from genetic association studies
Measurement: genetic association by data aggregation from genome-wide association and other genetic association studies

Genes (36):
- ACAD8 (acyl-CoA dehydrogenase family member 8)
- AHSG (alpha 2-HS glycoprotein)
- BDNF (brain derived neurotrophic factor)
- CFL1 (cofilin 1)
- CLDN2 (claudin 2)
- COMT (catechol-O-methyltransferase)
- CRH (corticotropin releasing hormone)
- EPHB2 (EPH receptor B2)
- FABP4 (fatty acid binding protein 4)
- GJA1 (gap junction protein alpha 1)
- HP (haptoglobin)
- HTR1B (5-hydroxytryptamine receptor 1B)
- HTR2A (5-hydroxytryptamine receptor 2A)
- IL10 (interleukin 10)
- IL1B (interleukin 1 beta)
- KRT1 (keratin 1)
- KRT2 (keratin 2)
- LCT (lactase)
- MOS (MOS proto-oncogene, serine/threonine kinase)
- MYLK (myosin light chain kinase)
- MYLK2 (myosin light chain kinase 2)
- MYLK3 (myosin light chain kinase 3)
- NEUROG3 (neurogenin 3)
- NGF (nerve growth factor)
- NPY (neuropeptide Y)
- RET (ret proto-oncogene)
- S100A10 (S100 calcium binding protein A10)
- S100A8 (S100 calcium binding protein A8)
- S100A9 (S100 calcium binding protein A9)
- SLC6A4 (solute carrier family 6 member 4)
- SST (somatostatin)
- TESK1 (testis associated actin remodelling kinase 1)
- TNF (tumor necrosis factor)
- TNFSF15 (TNF superfamily member 15)
- TRPA1 (transient receptor potential cation channel subfamily A member 1)
- TRPV1 (transient receptor potential cation channel subfamily V member 1)
